Organism: Mus musculus
Source: Alliance of Genome Resources disease annotations
Evidence codes: IEA electronic annotation

Associated genes (2):
- Muc5b (mucin 5, subtype B, tracheobronchial): implicated via orthology, IEA based on MUC5B (Hsa)
- Sftpa1 (surfactant associated protein A1): implicated via orthology, IEA based on SFTPA2 (Hsa)

Disease: interstitial lung disease 2
An interstitial lung disease pulmonary fibrosis that is characterized by scarring of the lung and that has material basis in heterozygous mutation in the SFTPA2 gene on chromosome 10q22.
Identifier: DOID:0060971
Synonyms: ILD2
Parent terms: is a autosomal dominant disease; is a interstitial lung disease
